Organism: Drosophila melanogaster
Source: FlyEnrichr library GO Biological Process GeneRIF
Set type: genes linked to the term through PubMed papers that mention both

Genes (14):
aPKC, bgm, DIP2, Desat1, Scsalpha1, Acsl, numb, hll, mAcon1, speck, 192347, AANATL2, AANATL7, wat

Gene list: acyl-CoA metabolic process (GO:0006637)
